histone H4K16 acetyltransferase activity
Gallus gallus, Gene Ontology annotations

Catalysis of the reaction: acetyl-CoA + histone H4 L-lysine (position 16) = CoA + histone H4 N6-acetyl-L-lysine (position 16). This reaction represents the addition of an acetyl group to the lysine at position 16 of histone H4.

Identifier: GO:0046972
Synonyms: histone acetylase activity (H4-K16 specific); histone acetyltransferase activity (H4-K16 specific); histone lysine acetyltransferase activity (H4-K16 specific)
Parent terms: is a histone H4 acetyltransferase activity
Aspect: molecular function
Evidence codes: IBA biological aspect of ancestor; IEA electronic annotation

Genes annotated directly (4):
- A0A8V0X4Y2: enables, IBA
- A0A8V0X885: enables, IBA; IEA
- ING3 (inhibitor of growth family member 3): enables, IEA
- KAT6A (lysine acetyltransferase 6A): enables, IEA
